# apoptotic cell clearance (GO:0043277)

Organism: Homo sapiens
Source: miEAA, GO Annotations indirect mature

microRNAs (353):
hsa-miR-122-3p, hsa-miR-5196-5p, hsa-miR-3667-3p, hsa-miR-4638-5p, hsa-miR-6808-5p, hsa-miR-4284, hsa-miR-1976, hsa-miR-548c-3p, hsa-miR-6798-5p, hsa-miR-6761-5p, hsa-miR-4793-5p, hsa-miR-25-5p, hsa-miR-1913, hsa-miR-6821-3p, hsa-miR-518f-3p, hsa-miR-4485-5p, hsa-miR-6872-3p, hsa-miR-940, hsa-miR-3929, hsa-miR-520b-3p, hsa-miR-766-3p, hsa-miR-4756-5p, hsa-miR-4683, hsa-miR-6753-5p, hsa-miR-1-3p,
hsa-miR-519e-5p, hsa-miR-4435, hsa-miR-670-3p, hsa-miR-3680-3p, hsa-miR-877-3p, hsa-miR-193a-3p, hsa-miR-2467-3p, hsa-miR-6133, hsa-miR-548av-3p, hsa-miR-5580-5p, hsa-miR-548a-3p, hsa-miR-4781-3p, hsa-miR-4460, hsa-miR-1249-5p, hsa-miR-449b-5p, hsa-miR-486-3p, hsa-miR-20b-5p, hsa-miR-3152-3p, hsa-miR-7977, hsa-miR-302e, hsa-miR-3197, hsa-miR-1293, hsa-miR-642b-3p, hsa-miR-4252, hsa-miR-6756-3p,
hsa-miR-302f, hsa-miR-6072, hsa-miR-5693, hsa-miR-125a-5p, hsa-miR-1911-3p, hsa-miR-615-3p, hsa-miR-5699-5p, hsa-miR-1307-3p, hsa-miR-3913-5p, hsa-miR-519d-3p, hsa-miR-373-3p, hsa-miR-34a-5p, hsa-miR-302b-3p, hsa-miR-6502-3p, hsa-miR-520g-3p, hsa-miR-544b, hsa-miR-613, hsa-miR-6888-5p, hsa-miR-3612, hsa-miR-142-3p, hsa-miR-3691-3p, hsa-miR-6799-5p, hsa-miR-515-5p, hsa-miR-149-5p, hsa-miR-124-3p,
hsa-miR-4691-5p, hsa-miR-1233-5p, hsa-miR-21-5p, hsa-miR-6776-5p, hsa-miR-4772-3p, hsa-miR-4755-3p, hsa-miR-512-3p, hsa-miR-302a-3p, hsa-miR-27a-3p, hsa-miR-6840-3p, hsa-miR-4682, hsa-miR-6883-5p, hsa-miR-1304-3p, hsa-miR-3714, hsa-miR-4722-5p, hsa-miR-4483, hsa-miR-7160-5p, hsa-miR-545-3p, hsa-miR-30c-2-3p, hsa-miR-377-5p, hsa-miR-7158-3p, hsa-miR-6785-5p, hsa-miR-6511a-5p, hsa-miR-24-3p, hsa-miR-4455,
hsa-miR-4716-5p, hsa-miR-148a-3p, hsa-miR-548j-3p, hsa-miR-302b-5p, hsa-miR-5196-3p, hsa-miR-3122, hsa-miR-138-5p, hsa-miR-141-5p, hsa-miR-4725-3p, hsa-miR-4778-3p, hsa-miR-1200, hsa-miR-3689b-3p, hsa-miR-5008-5p, hsa-miR-3177-5p, hsa-miR-1281, hsa-miR-6779-5p, hsa-miR-518d-3p, hsa-miR-4433a-3p, hsa-miR-4649-3p, hsa-miR-219b-3p, hsa-miR-6765-5p, hsa-miR-6086, hsa-miR-1288-5p, hsa-miR-4673, hsa-miR-6780a-5p,
hsa-miR-6089, hsa-miR-548ah-3p, hsa-miR-6893-5p, hsa-miR-518a-3p, hsa-let-7a-2-3p, hsa-miR-4732-3p, hsa-miR-1228-3p, hsa-miR-4510, hsa-miR-149-3p, hsa-miR-7161-5p, hsa-miR-6513-5p, hsa-miR-6727-3p, hsa-miR-520a-3p, hsa-miR-383-3p, hsa-miR-4257, hsa-miR-557, hsa-miR-5193, hsa-miR-6749-3p, hsa-miR-6780a-3p, hsa-let-7g-5p, hsa-miR-4436a, hsa-miR-302c-3p, hsa-let-7g-3p, hsa-miR-665, hsa-miR-595,
hsa-miR-4696, hsa-miR-3187-3p, hsa-miR-181d-5p, hsa-miR-4701-5p, hsa-miR-1236-3p, hsa-miR-6742-3p, hsa-miR-4432, hsa-miR-6131, hsa-miR-106b-5p, hsa-miR-6501-3p, hsa-miR-6127, hsa-miR-4424, hsa-miR-5089-5p, hsa-miR-218-5p, hsa-miR-4433b-3p, hsa-miR-3677-5p, hsa-miR-338-3p, hsa-miR-3065-3p, hsa-miR-4707-3p, hsa-miR-619-5p, hsa-miR-7106-5p, hsa-miR-6884-5p, hsa-miR-4728-5p, hsa-miR-4798-5p, hsa-miR-302d-3p,
hsa-miR-1285-5p, hsa-miR-9-5p, hsa-miR-6878-3p, hsa-miR-34c-5p, hsa-miR-4742-5p, hsa-miR-1321, hsa-miR-571, hsa-miR-6129, hsa-miR-203b-3p, hsa-miR-1827, hsa-miR-6849-3p, hsa-miR-320a-3p, hsa-miR-4275, hsa-miR-4768-3p, hsa-miR-520c-3p, hsa-miR-449a, hsa-miR-887-5p, hsa-miR-106a-3p, hsa-miR-6778-5p, hsa-let-7c-5p, hsa-miR-6891-3p, hsa-miR-452-3p, hsa-miR-6499-3p, hsa-miR-186-3p, hsa-miR-7-5p,
hsa-miR-6516-5p, hsa-miR-7112-5p, hsa-miR-548e-3p, hsa-miR-6130, hsa-miR-206, hsa-miR-1285-3p, hsa-miR-648, hsa-miR-7111-3p, hsa-miR-548ar-3p, hsa-miR-6881-3p, hsa-miR-455-3p, hsa-miR-874-5p, hsa-miR-6790-3p, hsa-miR-22-3p, hsa-miR-8084, hsa-miR-215-5p, hsa-miR-6783-5p, hsa-miR-127-3p, hsa-miR-588, hsa-miR-548am-3p, hsa-miR-335-5p, hsa-let-7a-5p, hsa-miR-6744-3p, hsa-miR-6506-5p, hsa-miR-6807-5p,
hsa-miR-3174, hsa-miR-891b, hsa-miR-30a-5p, hsa-miR-197-3p, hsa-miR-4757-5p, hsa-miR-6778-3p, hsa-miR-17-3p, hsa-miR-4699-3p, hsa-miR-548ae-3p, hsa-miR-205-5p, hsa-miR-3663-5p, hsa-miR-6512-3p, hsa-miR-192-5p, hsa-miR-200a-3p, hsa-miR-6797-5p, hsa-miR-6756-5p, hsa-miR-4645-5p, hsa-miR-150-5p, hsa-miR-375-3p, hsa-miR-302d-5p, hsa-miR-1179, hsa-miR-6788-5p, hsa-miR-106a-5p, hsa-miR-526b-3p, hsa-let-7b-5p,
hsa-miR-20a-5p, hsa-miR-129-5p, hsa-miR-5000-3p, hsa-miR-30c-5p, hsa-miR-507, hsa-miR-100-5p, hsa-miR-4747-5p, hsa-miR-4786-5p, hsa-miR-451b, hsa-miR-4733-3p, hsa-miR-652-3p, hsa-miR-328-3p, hsa-miR-450a-1-3p, hsa-miR-3689c, hsa-miR-6809-5p, hsa-miR-6766-5p, hsa-miR-4668-5p, hsa-miR-520e-3p, hsa-miR-6829-3p, hsa-miR-548az-3p, hsa-miR-1248, hsa-miR-196a-5p, hsa-miR-374c-3p, hsa-miR-219a-1-3p, hsa-miR-338-5p,
hsa-miR-194-3p, hsa-miR-4271, hsa-miR-642a-3p, hsa-miR-3689a-3p, hsa-miR-191-3p, hsa-miR-26b-5p, hsa-miR-4727-3p, hsa-miR-17-5p, hsa-miR-6890-3p, hsa-miR-155-5p, hsa-miR-3925-3p, hsa-miR-520d-3p, hsa-miR-4537, hsa-miR-6847-5p, hsa-miR-4731-5p, hsa-miR-6871-3p, hsa-miR-153-3p, hsa-miR-660-3p, hsa-miR-4744, hsa-miR-204-5p, hsa-miR-98-5p, hsa-miR-4635, hsa-miR-30c-1-3p, hsa-miR-139-3p, hsa-miR-18a-3p,
hsa-miR-4695-5p, hsa-let-7e-5p, hsa-miR-548f-3p, hsa-miR-548aq-3p, hsa-miR-212-5p, hsa-miR-32-5p, hsa-miR-4478, hsa-miR-485-5p, hsa-miR-650, hsa-miR-30b-3p, hsa-miR-520h, hsa-miR-6745, hsa-miR-548s, hsa-miR-6870-3p, hsa-miR-518e-3p, hsa-miR-1273h-5p, hsa-miR-450b-5p, hsa-miR-372-3p, hsa-miR-4324, hsa-miR-363-5p, hsa-miR-6515-3p, hsa-miR-148b-3p, hsa-miR-605-3p, hsa-miR-193b-3p, hsa-miR-92b-3p,
hsa-miR-548aj-3p, hsa-miR-92a-3p, hsa-miR-6780b-5p, hsa-miR-4722-3p, hsa-miR-1247-3p, hsa-miR-6720-5p, hsa-miR-181b-5p, hsa-miR-658, hsa-miR-3127-3p, hsa-miR-4739, hsa-miR-6868-3p, hsa-miR-4509, hsa-miR-1237-3p, hsa-miR-324-3p, hsa-miR-6791-3p, hsa-miR-203a-3p, hsa-miR-1910-3p, hsa-miR-6747-3p, hsa-miR-518b, hsa-miR-4282, hsa-miR-548x-3p, hsa-miR-548u, hsa-miR-93-5p, hsa-miR-6741-3p, hsa-miR-5589-5p,
hsa-miR-1183, hsa-miR-518c-3p, hsa-miR-6792-3p
